Organism: Homo sapiens
Source: Harmonizome dataset HPO Gene-Disease Associations
Set type: phenotype
Association: gene-phenotype associations by mapping disease genes to disease phenotypes
Measurement: association by data aggregation

Genes (899):
A2ML1, ABCA1, ABCA12, ABCB11, ABCB4, ABCC8, ABCC9, ABCD3, ABCD4, ABCG5, ABCG8, ABL1, ACP5, ACTA1, ACTB, ACTC1, ACTG2, ACTN2, ACVR2B, ADA, ADA2, ADAM17, ADAMTSL2, ADNP, AGA,
AGL, AGPAT2, AICDA, AIRE, AK2, AKR1D1, AKT1, ALAS2, ALDOA, ALG1, ALG12, ALG13, ALMS1, ALOX12B, ALPL, ANK1, ANKRD55, ANTXR2, AP3B1, APC, APOA1, APOC2, APOE, APRT, ARHGAP26,
ARHGAP31, ARHGEF12, ARID1A, ARID1B, ARL6, ARSB, ARVCF, ASAH1, ATM, ATP7A, ATP8B1, ATRX, B2M, B9D1, B9D2, BAG3, BAX, BAZ1B, BBS1, BBS10, BBS12, BBS2, BBS4, BBS5, BBS7,
BBS9, BCL11A, BCL2, BCL3, BCL6, BCR, BIRC3, BLM, BLNK, BMPR1A, BPGM, BRAF, BRCA2, BRIP1, BSCL2, BTD, BTK, BUB1, BUB1B, BUB3, C1GALT1C1, C1QA, C1QB, C1QC, C1R,
C1S, C2, C3, C4A, C5, C6, C7, C8A, C8B, C9, CA2, CALR, CAPN3, CARD11, CARD9, CASP10, CASP8, CASR, CAV1, CAVIN1, CBFB, CBL, CBLIF, CC2D2A, CCBE1,
CCDC22, CCDC39, CCDC40, CCL11, CCN2, CCND1, CCNO, CCR6, CD19, CD247, CD27, CD3D, CD3E, CD3G, CD40, CD40LG, CD79A, CD79B, CD81, CD8A, CD96, CDAN1, CDH3, CDIN1, CDK4,
CDKN2A, CDKN2B, CDKN2D, CDR1, CDSN, CEBPA, CEBPE, CEP126, CEP290, CEP57, CES1, CFAP298, CFD, CFH, CFI, CFP, CFTR, CHAT, CHD7, CHEK2, CHRM3, CHRNB1, CHRNE, CIITA, CISD2,
CLCN7, CLDN1, CLDN16, CLDN19, CLEC7A, CLIP2, CLN3, CNBP, COG4, COG6, COG7, COL11A2, COL18A1, COL1A1, COL2A1, COL5A1, COL5A2, COL6A1, COL6A2, COL6A3, COLQ, COMT, CORO1A, COX4I2, CPLANE1,
CPOX, CR2, CREBBP, CRKL, CRYAB, CSF3R, CSRP3, CTC1, CTLA4, CTNNB1, CTNS, CTSA, CTSC, CTSK, CUL4B, CXCR4, CYBA, CYBB, CYP4F22, CYP7B1, DCLRE1C, DCTN4, DDR2, DEAF1, DES,
DGUOK, DHCR24, DHCR7, DIS3L2, DKC1, DLL3, DMD, DNAAF1, DNAAF11, DNAAF19, DNAAF2, DNAAF3, DNAAF4, DNAAF5, DNAH11, DNAH5, DNAI1, DNAI2, DNAL1, DNASE1L3, DNMT3B, DOCK6, DOCK8, DOK7, DOLK,
DPM1, DRC1, DRC2, DSG1, DSG2, DYNC2I2, ECE1, ECM1, EDN3, EDNRB, EFEMP2, EHMT1, EIF2AK3, ELANE, ELN, ELOVL4, ELP1, EOGT, EPCAM, EPG5, ERCC1, ERCC2, ERCC3, ERCC4, ERCC5,
ERCC6, ERCC6L2, ERCC8, ERMAP, ESCO2, ETV6, EVC, EVC2, EWSR1, EXT1, F5, FADD, FAH, FAM111A, FANCA, FANCB, FANCC, FANCD2, FANCE, FANCF, FANCG, FANCI, FANCL, FANCM, FAS,
FASLG, FAT4, FBLN5, FBN1, FBXL4, FCGR2C, FCGR3A, FCN3, FERMT3, FGA, FGB, FGFR2, FGFR3, FGG, FHL2, FKTN, FLG, FLNA, FLT3, FLT4, FLVCR1, FMO3, FOS, FOXC2, FOXF1,
FOXN1, FOXP1, FOXP3, FRAS1, FREM2, FTCD, FUCA1, G6PC3, GAA, GABRD, GALC, GALE, GALNS, GALT, GATA1, GATA2, GATAD1, GBA1, GBE1, GCK, GDF1, GDNF, GFI1, GFI1B, GH1,
GJB2, GJB6, GLB1, GMPS, GNE, GNPTAB, GNS, GP1BA, GP1BB, GPC3, GPC4, GPD1, GPI, GRIP1, GSS, GTF2H5, GTF2I, GTF2IRD1, GUSB, H19, HACD1, HAX1, HBA1, HBA2, HBB,
HBG1, HBG2, HES7, HEXB, HFE, HGSNAT, HIRA, HK1, HLA-B, HLA-DPB1, HLA-DQB1, HLA-DRA, HLA-DRB1, HMGA2, HOXA13, HPGD, HPSE2, HSD3B7, HSPG2, HYAL1, HYDIN, HYLS1, ICOS, IDH1, IDH2,
IDS, IDUA, IFIH1, IFT172, IFT27, IGHM, IGHV4-34, IGLL1, IKBKB, IKBKG, IL10, IL10RA, IL10RB, IL12RB2, IL17F, IL17RA, IL1RN, IL21, IL21R, IL23R, IL2RA, IL2RB, IL2RG, IL6, IL7R,
INPP5E, INPPL1, INS, INSR, IRAK4, IRF5, IRF8, ITCH, ITGA3, ITGA7, ITGAM, ITGB2, ITGB4, ITK, IVD, JAGN1, JAK2, JAK3, KAT6B, KCNAB2, KCNJ11, KCTD1, KDM5D, KDM6A, KIAA0319L,
KIT, KLF1, KLHDC8B, KMT2A, KMT2D, KRAS, KRT1, KRT9, L1CAM, LAMA3, LAMA4, LAMTOR2, LBR, LCAT, LCK, LDB3, LEMD3, LEPR, LETM1, LFNG, LIFR, LIG4, LIMK1, LIPA, LIPN,
LMBRD1, LMNA, LMNB2, LPIN2, LPL, LPP, LRBA, LRIG2, LRRC8A, LRRFIP2, LYL1, LYST, LYZ, LZTFL1, MAGT1, MALT1, MAN2B1, MANBA, MAP2K2, MAPK1, MBTPS2, MC1R, MC2R, MCM4, MDM2,
MECP2, MEFV, MEIS2, MESP2, MGME1, MGP, MIF, MKKS, MKS1, MLF1, MLH1, MLH3, MLLT10, MMAA, MMAB, MMACHC, MMP2, MMUT, MNX1, MOGS, MPL, MPO, MPV17, MPZ, MS4A1,
MSH2, MSH6, MT-CO1, MT-CO2, MT-CO3, MT-ND1, MT-ND4, MT-ND5, MT-ND6, MT-TF, MT-TH, MT-TL1, MT-TQ, MT-TS1, MT-TS2, MT-TW, MUSK, MVK, MYB, MYBPC3, MYCN, MYD88, MYH6, MYH7, MYH9,
MYL2, MYO5A, MYPN, NAA10, NAGLU, NBEAL2, NBN, NCF1, NCF2, NCF4, NDE1, NDN, NDP, NECTIN1, NEK8, NELFA, NEU1, NEXN, NF1, NFIX, NFKB2, NFKBIA, NHEJ1, NHP2, NIPAL4,
NKX2-1, NLRP3, NME8, NOD2, NOP10, NOTCH1, NOTCH2, NOTCH3, NPC1, NPC2, NPHP3, NPHS1, NPM1, NRAS, NRTN, NSD1, NSD2, NSD3, NSUN2, NTRK1, NUP214, OCLN, OCRL, ODAD1, ODAD2,
ODAD3, OFD1, ORAI1, ORC6, OTC, PALB2, PAX4, PBX1, PCCA, PCCB, PCNT, PCYT1A, PDE4D, PDGFRA, PDGFRB, PEPD, PEX2, PEX5, PEX7, PGM3, PHKG2, PHYH, PICALM, PIEZO1, PIGL,
PIGM, PIK3CA, PIK3CD, PIK3R1, PKHD1, PKLR, PKP1, PLCG2, PLEC, PLG, PLN, PLOD1, PLP1, PMM2, PMP22, PMS1, PMS2, PNP, POLA1, POLE, POLR1C, POLR1D, PORCN, POT1, POU6F2,
PRDM16, PRF1, PRKAR1A, PRKCD, PRPS1, PRTN3, PSAP, PSEN1, PSEN2, PSENEN, PSG1, PSMB8, PSTPIP1, PTEN, PTH1R, PTPN11, PTPN2, PTPN22, PTPRC, PVR, RAB23, RAB27A, RAB3GAP2, RAC2, RAD51C,
RAF1, RAG1, RAG2, RAI1, RANBP2, RAPSN, RARA, RARB, RB1, RBCK1, RBM20, RBM8A, RBPJ, RECQL4, RET, RFC2, RFX5, RFXANK, RFXAP, RHBDF2, RIT1, RMRP, RNASEH2A, RNASEH2C, RNF168,
ROR2, RPGR, RPGRIP1, RPGRIP1L, RPL11, RPL15, RPL26, RPL35A, RPL5, RPS10, RPS17, RPS19, RPS24, RPS26, RPS29, RPS7, RPSA, RSPH1, RSPH4A, RSPH9, RTEL1, RUNX1, RUNX2, RYR1, SALL4,
SARS2, SBDS, SC5D, SCARB2, SCN4A, SCN5A, SCN9A, SCNN1A, SCNN1B, SCNN1G, SDHA, SEC23B, SELENON, SEMA3E, SERAC1, SERPING1, SETX, SFTPA2, SFTPC, SFTPD, SGCD, SGSH, SH2B3, SH2D1A, SH3GL1,
SHANK3, SHH, SKI, SKIC2, SKIC3, SLC17A5, SLC26A2, SLC29A3, SLC35A1, SLC35A2, SLC35C1, SLC37A4, SLC39A4, SLC3A1, SLC46A1, SLC4A1, SLC52A3, SLC7A7, SLC7A9, SLCO2A1, SLX4, SMARCA4, SMARCAL1, SMARCB1, SMARCE1,
SMN1, SMPD1, SNRPN, SNX10, SOS1, SOX10, SOX11, SOX18, SP110, SPAG1, SPINK5, SRCAP, STAT1, STAT3, STAT4, STEAP3, STIM1, STING1, STK4, STRA6, STS, STX11, STX1A, STXBP2, SUMF1,
TAFAZZIN, TALDO1, TAP1, TAP2, TAPBP, TBCE, TBL2, TBX1, TBX21, TBX6, TBXAS1, TCAP, TCF3, TCIRG1, TCN2, TCOF1, TCTN2, TCTN3, TERC, TERT, TET2, TF, TFAP2A, TGFB1, TGFBR2,
TGM1, THOC6, THPO, TICAM1, TINF2, TLR4, TLX1, TMC6, TMC8, TMEM216, TMEM231, TMEM67, TMPO, TNFRSF11A, TNFRSF13B, TNFRSF13C, TNFRSF1A, TNFSF11, TNFSF12, TNNC1, TNNI3, TNNT2, TNXB, TP53, TP63,
TPI1, TPM1, TPM2, TPM3, TRAC, TRAF3IP2, TREM2, TREX1, TRIM32, TRPS1, TSC1, TSC2, TSPYL1, TTC7A, TTC8, TTN, TXNRD2, TYK2, TYROBP, UBE3B, UFD1, UMPS, UNC119, UNC13D, UNC93B1,
UNG, UROS, USB1, VANGL1, VCL, VHL, VPS13A, VPS13B, VPS45, WAS, WASHC5, WDPCP, WDR19, WFS1, WIPF1, WNT3, WNT5A, WRAP53, WT1, XIAP, ZAP70, ZBTB24, ZIC3, ZMYND10

Gene set: abnormality of the immune system
An abnormality of the immune system. (Human Phenotype Ontology, HP_0002715)
Link: http://compbio.charite.de/hpoweb/showterm?id=HP:0002715
